Organism: Homo sapiens
Source: Harmonizome dataset DGIdb Drug Targets 2026
Set type: drug
Association: protein-drug associations by data aggregation and curation
Measurement: association by data aggregation

Genes (15):
- TUBA1C (tubulin alpha 1c)
- TUBB2B (tubulin beta 2B class IIb)
- TUBA3E (tubulin alpha 3e)
- TUBA3C (tubulin alpha 3c)
- TUBB4A (tubulin beta 4A class IVa)
- TUBA4A (tubulin alpha 4a)
- TUBB3 (tubulin beta 3 class III)
- TUBB6 (tubulin beta 6 class V)
- TUBB8 (tubulin beta 8 class VIII)
- TUBA1B (tubulin alpha 1b)
- TUBB4B (tubulin beta 4B class IVb)
- TUBA1A (tubulin alpha 1a)
- TUBB2A (tubulin beta 2A class IIa)
- TUBB1 (tubulin beta 1 class VI)
- TUBB (tubulin beta class I)

Gene set: PACLITAXEL POLIGLUMEX
Link: https://dgidb.org/results?searchType=drug&searchTerms=PACLITAXEL POLIGLUMEX
